# Ganglioside GD1a (d18:0/26:0)

Organism: Homo sapiens
Source: Harmonizome dataset HMDB Metabolites of Enzymes
Set type: metabolite
Association: protein-metabolite associations by manual literature curation
Measurement: association by literature curation

Genes (39):
- B3GALT5 (beta-1,3-galactosyltransferase 5)
- B3GNT5 (UDP-GlcNAc:betaGal beta-1,3-N-acetylglucosaminyltransferase 5)
- CD1A (CD1a molecule)
- CD1B (CD1b molecule)
- CD1C (CD1c molecule)
- CD1D (CD1d molecule)
- CD1E (CD1e molecule)
- CPTP (ceramide-1-phosphate transfer protein)
- GBA2 (glucosylceramidase beta 2)
- GBGT1 (globoside alpha-1,3-N-acetylgalactosaminyltransferase 1 (FORS blood group))
- GLTP (glycolipid transfer protein)
- GLTPD2 (glycolipid transfer protein domain containing 2)
- GM2A (ganglioside GM2 activator)
- GPAA1 (glycosylphosphatidylinositol anchor attachment 1)
- LBP (lipopolysaccharide binding protein)
- NPC2 (NPC intracellular cholesterol transporter 2)
- PIGA (phosphatidylinositol glycan anchor biosynthesis class A)
- PIGB (phosphatidylinositol glycan anchor biosynthesis class B)
- PIGC (phosphatidylinositol glycan anchor biosynthesis class C)
- PIGF (phosphatidylinositol glycan anchor biosynthesis class F)
- PIGG (phosphatidylinositol glycan anchor biosynthesis class G (EMM blood group))
- PIGH (phosphatidylinositol glycan anchor biosynthesis class H)
- PIGK (phosphatidylinositol glycan anchor biosynthesis class K)
- PIGL (phosphatidylinositol glycan anchor biosynthesis class L)
- PIGM (phosphatidylinositol glycan anchor biosynthesis class M)
- PIGN (phosphatidylinositol glycan anchor biosynthesis class N)
- PIGO (phosphatidylinositol glycan anchor biosynthesis class O)
- PIGP (phosphatidylinositol glycan anchor biosynthesis class P)
- PIGQ (phosphatidylinositol glycan anchor biosynthesis class Q)
- PIGS (phosphatidylinositol glycan anchor biosynthesis class S)
- PIGT (phosphatidylinositol glycan anchor biosynthesis class T)
- PIGU (phosphatidylinositol glycan anchor biosynthesis class U)
- PIGV (phosphatidylinositol glycan anchor biosynthesis class V)
- PIGW (phosphatidylinositol glycan anchor biosynthesis class W)
- PIGX (phosphatidylinositol glycan anchor biosynthesis class X)
- PIGY (phosphatidylinositol glycan anchor biosynthesis class Y)
- PIGZ (phosphatidylinositol glycan anchor biosynthesis class Z (Gwada blood group))
- PLEKHA8 (pleckstrin homology domain containing A8)
- PLEKHA8P1 (pleckstrin homology domain containing A8 pseudogene 1)

Link: http://www.hmdb.ca/metabolites/HMDB11790
